Organism: Rattus norvegicus
Source: miEAA, miRBase Seed family mature

microRNAs (1):
rno-miR-3561-5p

microRNA set: CUGUGUC
